# positive regulation of metallopeptidase activity

Organism: Mus musculus
Source: Gene Ontology annotations
Aspect: biological process
Evidence codes: IMP mutant phenotype

Any process that activates or increases the frequency, rate or extent of metallopeptidase activity.

Genes annotated directly (1):
- Antxr1 (anthrax toxin receptor 1): acts upstream of or within, IMP PMID:25572963

Identifier: GO:1905050
Synonyms: up regulation of metallopeptidase activity; up-regulation of metallopeptidase activity; upregulation of metallopeptidase activity
Parent terms: is a positive regulation of peptidase activity; is a regulation of metallopeptidase activity
